Renal agenesis, bilateral ORPHA:1848
Homo sapiens, Enrichr library Orphanet Augmented 2021

Set type: genes associated with a disease
Resource: http://www.orphadata.org/

Genes (104):
- ABCC8 (ATP binding cassette subfamily C member 8)
- ADAMTS19 (ADAM metallopeptidase with thrombospondin type 1 motif 19)
- ADAMTS9 (ADAM metallopeptidase with thrombospondin type 1 motif 9)
- ADCY1 (adenylate cyclase 1)
- ADCY5 (adenylate cyclase 5)
- ADCYAP1R1 (ADCYAP receptor type I)
- ADGRL2 (adhesion G protein-coupled receptor L2)
- ADGRL3 (adhesion G protein-coupled receptor L3)
- ANK2 (ankyrin 2)
- ARNT2 (aryl hydrocarbon receptor nuclear translocator 2)
- ASXL3 (ASXL transcriptional regulator 3)
- ATRNL1 (attractin like 1)
- BOC (BOC cell adhesion associated, oncogene regulated)
- CACNA2D1 (calcium voltage-gated channel auxiliary subunit alpha2delta 1)
- CAP2 (cyclase associated actin cytoskeleton regulatory protein 2)
- CDR1 (cerebellar degeneration related 1)
- CLSTN2 (calsyntenin 2)
- CNTFR (ciliary neurotrophic factor receptor)
- CPE (carboxypeptidase E)
- CSRNP3 (cysteine and serine rich nuclear protein 3)
- CXCL12 (C-X-C motif chemokine ligand 12)
- DCLK1 (doublecortin like kinase 1)
- DDAH1 (dimethylarginine dimethylaminohydrolase 1)
- DST (dystonin)
- DTNA (dystrobrevin alpha)
- EDNRA (endothelin receptor type A)
- EMILIN3 (elastin microfibril interfacer 3)
- EML1 (EMAP like 1)
- ENAH (ENAH actin regulator)
- EPHA7 (EPH receptor A7)
- ERBB4 (erb-b2 receptor tyrosine kinase 4)
- FAM13C (family with sequence similarity 13 member C)
- FAT4 (FAT atypical cadherin 4)
- FGF20 (fibroblast growth factor 20)
- FIGN (fidgetin, microtubule severing factor)
- FRZB (frizzled related protein)
- GFRA1 (GDNF family receptor alpha 1)
- GJA1 (gap junction protein alpha 1)
- GREB1L (GREB1 like retinoic acid receptor coactivator)
- GUCY1A2 (guanylate cyclase 1 soluble subunit alpha 2)
- HMGCLL1 (3-hydroxy-3-methylglutaryl-CoA lyase like 1)
- HS6ST3 (heparan sulfate 6-O-sulfotransferase 3)
- HSPA12A (heat shock protein family A (Hsp70) member 12A)
- ID4 (inhibitor of DNA binding 4)
- IGFBP5 (insulin like growth factor binding protein 5)
- ITGA8 (integrin subunit alpha 8)
- ITSN1 (intersectin 1)
- JCAD (junctional cadherin 5 associated)
- KCNJ8 (potassium inwardly rectifying channel subfamily J member 8)
- KCNT2 (potassium sodium-activated channel subfamily T member 2)
- LIFR (LIF receptor subunit alpha)
- LINGO1 (leucine rich repeat and Ig domain containing 1)
- LRCH2 (leucine rich repeats and calponin homology domain containing 2)
- LRFN5 (leucine rich repeat and fibronectin type III domain containing 5)
- LRP1B (LDL receptor related protein 1B)
- MAGI1 (membrane associated guanylate kinase, WW and PDZ domain containing 1)
- MAP1B (microtubule associated protein 1B)
- MAP6 (microtubule associated protein 6)
- MAPK10 (mitogen-activated protein kinase 10)
- MAPK4 (mitogen-activated protein kinase 4)
- MARK1 (microtubule affinity regulating kinase 1)
- MEIS3 (Meis homeobox 3)
- MPDZ (multiple PDZ domain crumbs cell polarity complex component)
- NFASC (neurofascin)
- NUAK1 (NUAK family kinase 1)
- OBSL1 (obscurin like cytoskeletal adaptor 1)
- PBX1 (PBX homeobox 1)
- PCDH18 (protocadherin 18)
- PCDH19 (protocadherin 19)
- PCDH7 (protocadherin 7)
- PCLO (piccolo presynaptic cytomatrix protein)
- PDZRN3 (PDZ domain containing ring finger 3)
- PLCB4 (phospholipase C beta 4)
- PLPPR4 (phospholipid phosphatase related 4)
- PPFIA2 (PPFI scaffold protein A2)
- PRICKLE2 (prickle planar cell polarity protein 2)
- PRKAA2 (protein kinase AMP-activated catalytic subunit alpha 2)
- PRKG1 (protein kinase cGMP-dependent 1)
- PTPN21 (protein tyrosine phosphatase non-receptor type 21)
- PTPRD (protein tyrosine phosphatase receptor type D)
- PTPRG (protein tyrosine phosphatase receptor type G)
- RAPGEF4 (Rap guanine nucleotide exchange factor 4)
- REEP1 (receptor accessory protein 1)
- RET (ret proto-oncogene)
- RIMS4 (regulating synaptic membrane exocytosis 4)
- RNF150 (ring finger protein 150)
- RUNX1T1 (RUNX1 partner transcriptional co-repressor 1)
- SEMA6D (semaphorin 6D)
- SLC16A2 (solute carrier family 16 member 2)
- SLIT2 (slit guidance ligand 2)
- SNAP91 (synaptosome associated protein 91)
- STOX2 (storkhead box 2)
- SYNDIG1 (synapse differentiation inducing 1)
- TCEAL7 (transcription elongation factor A like 7)
- TENM3 (teneurin transmembrane protein 3)
- TLN2 (talin 2)
- TMEM150C (transmembrane protein 150C)
- TMEM47 (transmembrane protein 47)
- TRIL (TLR4 interactor with leucine rich repeats)
- UBE2QL1 (ubiquitin conjugating enzyme E2 QL1)
- UNC5C (unc-5 netrin receptor C)
- WASF3 (WASP family member 3)
- ZNF423 (zinc finger protein 423)
- ZNF536 (zinc finger protein 536)
